# Broad first metatarsal

Organism: Homo sapiens
Source: Human Phenotype Ontology gene annotations

Increased side-to-side width of the first metatarsal bone.

Genes with this phenotype in their diseases (6):
- ABCC9 (ATP binding cassette subfamily C member 9): hypertrichotic osteochondrodysplasia Cantu type (OMIM:239850)
- CANT1 (calcium activated nucleotidase 1): Desbuquois dysplasia 1 (OMIM:251450)
- FGFR1 (fibroblast growth factor receptor 1): Jackson-Weiss syndrome (OMIM:123150, 5/6)
- FGFR2 (fibroblast growth factor receptor 2): Jackson-Weiss syndrome (OMIM:123150, 5/6)
- IFT56 (intraflagellar transport 56): biliary, renal, neurologic, and skeletal syndrome (OMIM:619534, 1/6)
- NEK1 (NIMA related kinase 1): Orofaciodigital syndrome type 2 (ORPHA:2751, frequent)

Identifier: HP:0010068
Synonyms: Broad 1st metatarsal; Enlarged first metatarsal; Wide 1st long bone of foot
Parent terms: is a Broad metatarsal; is a Abnormality of the first metatarsal bone
